rostral vesicle of iSNSP
Drosophila melanogaster, Alliance of Genome Resources curated wild-type expression

One of the three iSNSP pouches at embryonic stage 12, located in a rostral position. It has around 25 cells. At late stage 14, it has lost its epithelial structure and forms an elongated cluster that merges anteriorly, where the frontal ganglion will develop. The anterior part of the vesicle contributes to the frontal ganglion, whereas the posterior part gives rise to the paraesophageal ganglion.

Identifier: FBbt:00001072
Synonyms: rostral pouch of iSNSP
Parent terms: is a invaginating stomatogastric nervous system precursor

Genes expressed here (1):
- ab (abrupt): (dorsal closure stage, in situ reporter) PMID:8575623; (embryonic stage 11, in situ reporter) PMID:8575623; 10 more
